protein auto-ADP-ribosylation
Xenopus tropicalis, Gene Ontology annotations

The ADP-ribosylation by a protein of one or more of its own amino acid residues, or residues on an identical protein.

Identifier: GO:0070213
Synonyms: protein amino acid auto-ADP-ribosylation
Parent terms: is a post-translational protein modification
Aspect: biological process
Evidence codes: IBA biological aspect of ancestor

Genes annotated directly: involved in, IBA (9):
LOC100494987, LOC100489490, LOC100494827, LOC100490338, parp12.3, LOC100489821, LOC101732240, fmnl2, tiparp
